Organism: Rattus norvegicus
Source: Enrichr library MoTrPAC 2023
Set type: genes responding to endurance training in rat tissues
Resource: https://motrpac-data.org/

Genes (957):
Sirpa Sema3c Sh3bgrl3 Man1a1 Ccna2 Mycl Cntfr Wars1 Arrdc3 Scamp2 Prx Arhgap30 Jchain C4a Tubb6 Hmgb2 Arhgap8 Isg15 Ppt1 AABR07006310.1 AABR07051550.1 Ifitm3 Islr Ikzf3 Bdnf
Lamb2 Stat4 Naaa Sirpb3 Chd3 Fxyd5 Tcirg1 Cd177 Erbb3 Pmm1 AABR07005821.1 Id2 Fat1 Lama2 Oas2 Efna1 Gsta1 Lsp1 Agtr1a Tnfsf13 Uggt1 Gpcpd1 Scd Dchs1 Tp53inp2
Nfkbie Scamp5 AABR07065705.2 Marchf5 Txndc5 AABR07068161.1 Vcp Arap2 Ncoa4 C2cd4b Sult1a1 Cyth4 Sgcb AABR07051700.1 Drp2 Ikzf1 B3gnt7 Scimp Tuba1c Scart1 Igfbp2 Cyp4a8 Psd4 Cdr2 Mustn1
Fnbp1 Sla Galnt14 Atp1b1 F2 Adgrl1 Selplg Pilra Atp2a3 Hck Acod1 Gabre Flna Cd40lg Ciao2b Fmo3 Arsi Spock2 Lrp2 Csnk1e Lmnb1 Csf1 Serp1 Dnai2 Cd3e
Ccdc9b Tp53 Pla2g2a Cgnl1 Krt79 Zfp708 Ephb4 Reep1 Tapbp AABR07065531.5 Septin6 Igf1 Cdk2ap2 Nap1l1 Aebp1 Adamtsl4 Uhrf1 Tlr13 Pdzd2 LOC108351137 Mlc1 Dock2 Arl8b Robo2 Mki67
Tns2 AABR07051692.1 RT1-A2 AABR07061022.2 Arhgdib Ctss Mmp12 Tyrobp Slc39a8 Trim29 Ces1d Bcl2a1 Fcmr Clec7a Plxdc2 Mylk Gaa Ptprk Pak1 Mtpn Apoc1 Cd63 Kif20a Ctsw Ctsz
Gabra1 Fcgr3a AABR07001382.1 Ivns1abp Vtn Clec2d2 Trak2 Atp13a2 Tbxt Esm1 Tnc AABR07065750.2 Ptprc Man2b2 Ctsc Rph3al Ing2 Lck Cd44 AABR07065645.2 Xdh Rpn2 Wif1 Cd6 AABR07051733.2
Cotl1 Slc39a2 Gpr183 Sdf2l1 Anxa8 Prom2 Col4a1 Ndc80 Dnaja1 Pld3 Pole Scn4a Scnn1b Fcer1g Mmp15 AABR07061134.1 Heph Arhgap9 Skap1 Axl Glrx Psmb9 Cd200l1 C2 Phex
Jam2 Wfdc1 Palld Shank3 Cst7 Cyp4b1 Ly6i Eif5a Sparc Rspo1 Olfml2a Kcna3 Tnfrsf1b Rab7b Ctse Igsf7l1 Cd37 Fgl2 Egfl6 Plxnb1 AABR07071891.2 Atn1 Bsg Il17ra Tmem229b
Itpr1 Txnip Wdfy4 Cdca7 AABR07051563.1 Tmem176b Slamf6 AABR07065837.1 AABR07065781.1 Slamf7 Tpsb2 Birc3 Tmem178a Rps6 Smc4 AABR07051534.1 Actn1 Nfam1 Tk1 Ipcef1 Cd180 Aqp3 Zc3h12a C3 Kiaa0319l
Tbkbp1 Sting1 Tmem176a Slc7a5 Prex1 Klhl23 Clic1 Mcam Aoc1 AABR07051592.1 Mc4r Tcp11l2 Snx19 Dok3 Fads1 Il1rn Pik3cd AABR07051551.2 Gng8 AABR07004868.2 Zfp467 Actr3 Best3 Osbpl8 Syk
Sort1 Gng2 Lingo4 AABR07065699.4 Cxcr3 Itgb2 Lgmn Csf2rb Xrcc5 Akap5 Perm1 Cyp1a1 Ifi30 Dek AABR07065823.3 Smpdl3a Aqp5 AC141959.1 AABR07051533.1 Serpinh1 Grn Aldh9a1 Nrg2 AABR07065676.1 Gli1
AABR07068007.2 Pml Cd300c2 Npc2 Il16 Efhd2 Cpe Def6 AABR07051533.2 Ctsb Cyp2b1 Moxd1 Itga6 Fam89b Wnt4 Gja1 Cttn Ager Cd274 Cys1 Cnn2 Cfb Cx3cl1 Psme4 Zfp106
Dr1 Wnt5b Abhd12 Baiap3 Ifngr2 Slamf1 Slc38a2 Pcp4l1 Parvg Podnl1 Pkib Fgg NEWGENE_1311658 Kifc2 Fcgr2al1 Prdx6 Sh2d6 Lta4h Slc2a10 Nbl1 Chrm2 AABR07051583.1 Enpep Arhgef15 Siglec1
Lcn2 AABR07065750.3 AC109901.2 Ubash3a Acaca Mmp14 Mzb1 Trpm4 Gstm2 Lacc1 Col4a3 AABR07028902.1 Uqcrfs1 Sema7a AABR07065774.1 Tf Notch3 Cd3g H2bc4 Jaml Map6 Ms4a7 Klhl29 Tubb2b Tspan11
Fyb1 Dock11 Ktn1 Lyve1 Myl9 Psap Sftpa1 Cd300le Cd83 Chst1 Slc6a9 Hnrnpc C3h11orf96 Lrrc25 Tns1 AABR07051555.1 Lcp2 Slfn9 Myo1f Ccdc117 AABR07021402.1 B4galnt1 Mme Nherf2 Klhl6 Irf4
Hspb7 Atp7b AABR07061001.1 RT1-Da Itk Blk Runx3 Slc6a2 Adgrl3 Vwa5a Ctsd Mrc1 Bod1l1 Tgoln2 AABR07051639.1 Cfl1 Mms22l Cdk1 Ldha AABR07058479.1 Susd2 C4bpa Ms4a4c Cdc42ep3 Ifi27l2a Zfp600
AABR07065823.2 Wapl Micu1 Jak3 Calcoco1 Sod2 Prrt2 Ssr4 C5ar1 Ncf1 Fgfr3 AABR07065656.3 Cd53 AABR07065768.3 Cdkn1c Glp1r Hsc70-ps1 Zfp40 Ptpru Col16a1 AABR07060872.1 Rsrp1 Rhobtb1 RT1-Bb Cpa3
Ppp1r1b Timp3 Cyria Gbp7 Cd33 Thsd4 Plau Hspb6 Ltbp1 Ythdc1 AABR07034632.1 Kcnmb4 Flnc Il2rg Pou2af1 AABR07051716.1 AABR07051532.2 Kcnj4 Cd5 Ccl24 Clk1 Zfp260 AABR07034730.2 Dock8 Bst2
Pfn1 Nell1 Mospd2 Fermt3 Naip6 Noxo1 Kl Ogn Tlr12 Nedd4l Themis Apob Slc39a6 Prdx5 Reep3 Lcp1 Plxna3 Slamf8 Ass1 Pdia4 Plat Psmb8 Ranbp2 Chrna7 Apobec2
AABR07065705.5 Nrxn1 Itgam Aoc3 Omd Ntrk2 Pla2g2d Lipa Eef2k Myo7a Crispld2 Nrbp2 RT1-DOa Fmod Cd4 Rftn1 Eps8l2 Pla2g4e Irf5 RT1-A1 Notch4 Jakmip1 Utrn Mob3a Fabp5
Bcat1 mt-Nd4 Zc3h12d Pabpc1 Capg Ctnnal1 AABR07065814.2 S1pr1 Cdc42bpg Sec14l1 Slc4a1 Cd2 Acot7 Lrrc10 Slc45a4 Lgals9 Siglecg Csrp1 Pip5k1b Notch1 Aqp1 Gsap Prg4 Lrrcc1 Ikbke
Tlr8 Rbm12b Slc15a2 Flt4 Rhoh Cxcr1 Lox Ceacam1 Wdr77 Slc5a1 Adamts17 Sit1 Adam15 Cd74 Dock5 Fcrl2 Lamp3 AABR07065656.7 Ckmt1 Ubd Duox1 Bin2 Grik4 Ctsk Ly75
Ppp4r3a Tinagl1 Tmsb10-ps6 Arhgap15 Mat1a Scnn1a Nol8 Epsti1 AABR07017902.1 Arsb Cdc14a Rassf5 AABR07058422.1 Mreg Palm Fmnl1 Pou2f2 Ppp2r1b Thoc2 Chodl Nkd1 Ctla4 Ptpn7 Fgr AABR07065651.4
Tnni3k Znfx1 B9d1 Plcb2 Samsn1 AABR07065827.1 LOC100360087 Col4a2 Cep170b Rinl Ppl Igfbp5 Lgals3bp Adamts9 Nnt Tpi1 Traf3ip3 LOC120102704 AABR07051665.1 Megf8 Col4a4 Gdi2 Sparcl1 Fkbp3 Gimap7
Wdr81 Dennd1c F11r Coro1a Ube2c Fstl4 Fgd2 Sema4a Sec11c Itga4 Psme2 Cxcl10 Tacc3 Rasal3 Ptafr Tmem14c Itgax Gns Nckap1 AABR07072853.4 Tgfb2 Gabrr2 Rac2 Pex5 Hpse
Trem3 Laptm5 AABR07013111.1 Lpcat1 Spata7 Lrrc71 Dll4 AABR07034730.3 Fgfr2 Il4r Trpm5 Rgma Nrip1 Vcam1 Tmsb4x C5 Rrm2l1 Dmrtc2 Ggnbp2 Tamalin Bcl11b Phactr4 Lama5 Cldn5 Sgpl1
Kcnn3 Dlg3 Lamc3 Shc1 Cd247 Dok7 Hbb-bt Hpd Abhd5 Atp5f1a AABR07035470.1 AABR07001923.1 Neto2 Actg1l1 Taldo1 AABR07034739.1 Baalc Tgfbi Cd80 Vsir Cybb Zbtb8a Sidt2 Alb Myh14
Thbd Arhgef18 Itgb6 RT1-Ba RT1-Db1 Setd2 Kcne2 Tmem150a Igsf10 Kif22 Eif4a1 Nxph3 Rassf2 Gpx1 Cmtm6 Vim Map7d1 Pals1 Igh-6 Unc13b Cxcl9 Sema3b Cdh4 Abca5 Wdr1
Acp5 Apobr Eif5 Agap2 AABR07027872.1 Nckap1l Lgals5 Nek6 Pgap2 Col6a1 AC109737.1 Ccar1 Mx2 Tigit Igkv2-112l2 Vwf Nexn Klk6 Rex2l3 Map4k1 Crlf1 Eln Slc6a8 Cimap3 Uba7
Il18r1 Cox5a AABR07065699.1 Rpn1 Ltb Blnk Cep83 Ifi47 AABR07065778.2 Golgb1 Myo1g Klrc3 Sec14l3 Hspa8 Col6a4 Cyba Fmo2 C1h16orf54 Tacc2 C15h8orf58 Malt1 Zfta Spn Mfsd6 P2rx7
Itgal Gata2 Rab3ip Cyp2e1 Clip2 Cd3d Ybx3 Stab1 Brms1l AABR07065699.3 Tnfaip2 Pigr AABR07051670.1 Marcksl1 Anxa3 Olr1 Tp53inp1 Mcpt1l1 Ccdc88b Esyt1 Krt80 Haus8l2 AABR07042681.1 Gvin1 Gpr25
Rgs2 Ripk3 Rasgrp2 Rnf213 C6 Adhfe1 Slc28a2 Pkd1 Dapp1 Etv1 Stag2 Agt Cytl1 AABR07060963.2 Ccl2 AABR07051642.1 Ahnak Hsp90ab1 Pf4 AABR07051551.1 Casz1 Man2a1 Tmem86a Ccl7 Gcsam
Gbp6 Slc7a7 Atp6v1b2 Unc93b1 Cxcl11 AABR07065651.6 Nipbl Csf2ra LOC679894 Pla2g15 Cfh Krt7 Dpp6 Fam234b Ghitm Emcn Ciita Rock1 Selp AABR07051730.1 Mcm2 AABR07065693.3 Ccl6 Adamts12 Lrrc32
Kiaa0930 Clec10a Pld4 Pik3r5 Litaf Gm2a Mphosph8 Klf5 Ncf4 Scn7a Map3k1 Capza1 Sap25 Evpl Hsc70-ps2 AC120076.1 Igfbp7 Emp1 Epb41l2 Lpo Tnfrsf14 Fbxo30 Il1rl1 Vegfd Hsp90b1
Alas2 Rpia Ccr5 RT1-CE4 AABR07051592.2 Adcy5 Tifab Cyfip2 Lrrn4 Trim14 Igsf6 Chi3l1 Tcf23 AABR07065699.5 Cep97 Wwtr1 Lmod2 AABR07034739.2 Gpt Rassf4 Ptpro Il21r Arl11 Galnt6 Ttll7
Prkcz Bid Mob1a Ccr4 Sele S100a4 Col3a1 Actb Cdh17 Polr1a Senp6 Arpc1b Igh-6-ps1 Defb4 Atic Prcp Clip1 Hcls1 Jhy Glipr2 Bspry Cd276 Shroom2 Top2a Mthfd2
Itgb7 Evi2b Cacna1h Rps6ka1 Arnt2 Pilrb1l1 Mmp19 AABR07065886.1 Ccl9 Tagap Cfap52 Tes Galnt18 Actg1 Lbh Cd84 Trip11 Glipr1 Klrk1 Mindy2 Ulbp1 Col17a1 AABR07035955.1 Prickle1 Rasgrp1
Arhgef28 Igkvl15 Syne2 Mab21l4 Aif1l

Set: T66-Lung Consensus
